Organism: Gallus gallus
Source: Gene Ontology annotations
Aspect: molecular function
Evidence codes: IEA electronic annotation

Genes annotated directly (1):
- PEPD (peptidase D): enables, IEA

GO term: proline dipeptidase activity
Catalysis of the reaction: H2O + a dipeptide with proline at the C-terminal = L-proline + a standard alpha amino acid.
Identifier: GO:0102009
Parent terms: is a dipeptidase activity
